PDCL2 (Homo sapiens): relations recorded in MSigDB transcription factor motif sets

PDCL2 has its expression controlled by MIF; NR3C1; RFX1.